# inositol monophosphate 1-phosphatase activity

Organism: Xenopus tropicalis
Source: Gene Ontology annotations
Aspect: molecular function
Evidence codes: IBA biological aspect of ancestor

Catalysis of the reaction: 1D-myo-inositol 1-phosphate + H2O = myo-inositol + phosphate.

Genes annotated directly (1):
- impa1 (inositol(myo)-1(or 4)-monophosphatase 1): enables, IBA

Identifier: GO:0008934
Parent terms: is a inositol monophosphate phosphatase activity
